Organism: Homo sapiens
Source: miEAA, miRTarBase mature

microRNAs (29):
- hsa-miR-1207-3p
- hsa-miR-142-5p
- hsa-miR-150-5p
- hsa-miR-2116-3p
- hsa-miR-3184-3p
- hsa-miR-3190-3p
- hsa-miR-320a-3p
- hsa-miR-4427
- hsa-miR-4436b-3p
- hsa-miR-451b
- hsa-miR-4632-5p
- hsa-miR-4639-3p
- hsa-miR-4713-5p
- hsa-miR-4761-3p
- hsa-miR-532-3p
- hsa-miR-5590-3p
- hsa-miR-6079
- hsa-miR-6507-3p
- hsa-miR-671-5p
- hsa-miR-6735-5p
- hsa-miR-6787-3p
- hsa-miR-6828-5p
- hsa-miR-6845-3p
- hsa-miR-6879-5p
- hsa-miR-7110-3p
- hsa-miR-766-3p
- hsa-miR-7843-5p
- hsa-miR-8078
- hsa-miR-98-5p

microRNA set: SMUG1
